Organism: Homo sapiens
Source: CellMarker 2.0
Tissue: Pancreatic duct
Condition: normal

Marker genes (1):
- KRT7 (keratin 7): experiment (PMID 32094658)

Cell type: Ductal cell, Pancreatic duct
Cell Ontology: CL:0002079
Papers: Targeting the cytoskeleton to direct pancreatic differentiation of human pluripotent stem cells. Nature biotechnology 2020 (PMID 32094658)
